Organism: Mus musculus
Source: miEAA, miRTarBase mature

microRNAs (1):
mmu-miR-483-5p

microRNA set: Socs3
